Organism: Gallus gallus
Source: Gene Ontology annotations
Aspect: molecular function
Evidence codes: IEA electronic annotation

Genes annotated directly (1):
- VDR (vitamin D (1,25- dihydroxyvitamin D3) receptor): enables, IEA

GO term: lithocholic acid binding
Binding to lithocholic acid.
Identifier: GO:1902121
Synonyms: LCA binding
Parent terms: is a steroid binding; is a bile acid binding
